autosomal recessive intellectual developmental disorder 44
Danio rerio, Alliance of Genome Resources disease annotations

An autosomal recessive intellectual developmental disorder that has material basis in homozygous mutation in the METTL23 gene on chromosome 17q25.

Identifier: DOID:0081208
Synonyms: INTELLECTUAL DISABILITY, AUTOSOMAL RECESSIVE 44; mental retardation, autosomal recessive 44; METTL23-RELATED CONDITION; MRT44
Parent terms: is a autosomal recessive intellectual developmental disorder
Evidence codes: IEA electronic annotation

Associated genes (1):
- mettl23 (methyltransferase 23, arginine): implicated via orthology, IEA based on METTL23 (Hsa)
